class I DNA-(apurinic or apyrimidinic site) endonuclease activity
Candida albicans SC5314, Gene Ontology annotations

Catalysis of the cleavage of an AP site 3' of the baseless site by a beta-lyase mechanism, leaving an unsaturated aldehyde, termed a 3'-(4-hydroxy-5-phospho-2-pentenal) residue, and a 5'-phosphate.

Identifier: GO:0140078
Synonyms: AP site-DNA 5'-phosphomonoester-lyase activity; class I DNA-(apurinic or apyrimidinic site) lyase activity; DNA-(apurinic or apyrimidinic site) 5'-phosphomonoester-lyase activity; DNA-(apurinic or apyrimidinic site) lyase activity
Parent terms: is a DNA-(apurinic or apyrimidinic site) endonuclease activity; is a carbon-oxygen lyase activity
Aspect: molecular function
Evidence codes: IEA electronic annotation

Genes annotated directly (1):
- NTG1 (bifunctional N-glycosylase/AP lyase): enables, IEA
